Gene set: LINC01060
Species: Homo sapiens
Database: Enrichr library lncHUB lncRNA Co-Expression
Set type: genes whose expression correlates most with the named gene across public RNA-seq samples
Resource: https://amp.pharm.mssm.edu/lnchub/

Genes (100):
- BKGD (beta-keto-L-gulonate decarboxylase)
- FBXL5 (F-box and leucine rich repeat protein 5)
- AGXT2 (alanine--glyoxylate aminotransferase 2)
- SLC22A5 (solute carrier family 22 member 5)
- IVNS1ABP (influenza virus NS1A binding protein)
- RAB11FIP5 (RAB11 family interacting protein 5)
- HILPDA (hypoxia inducible lipid droplet associated)
- TLR3 (toll like receptor 3)
- SLC16A12 (solute carrier family 16 member 12)
- MYOCOS (myocilin opposite strand)
- NPR3 (natriuretic peptide receptor 3)
- ADSS1 (adenylosuccinate synthase 1)
- SLC6A13 (solute carrier family 6 member 13)
- EXOC3L2 (exocyst complex component 3 like 2)
- NPHP3-ACAD11 (NPHP3-ACAD11 readthrough (NMD candidate))
- BBOX1 (gamma-butyrobetaine hydroxylase 1)
- ARSB (arylsulfatase B)
- INSR (insulin receptor)
- TINAG (tubulointerstitial nephritis antigen)
- PREPL (prolyl endopeptidase like)
- CUBN (cubilin)
- KSR1 (kinase suppressor of ras 1)
- SLC6A3 (solute carrier family 6 member 3)
- TCN2 (transcobalamin 2)
- MYO9A (myosin IXA)
- VCAM1 (vascular cell adhesion molecule 1)
- SMPDL3A (sphingomyelin phosphodiesterase acid like 3A)
- KRABD3 (KRAB domain containing 3)
- SLC28A1 (solute carrier family 28 member 1)
- LDB2 (LIM domain binding 2)
- MAF (MAF bZIP transcription factor)
- SLC5A10 (solute carrier family 5 member 10)
- KDR (kinase insert domain receptor)
- PLEKHA1 (pleckstrin homology domain containing A1)
- BNIP3L (BCL2 interacting protein 3 like)
- SLC17A3 (solute carrier family 17 member 3)
- CLIC4 (CLIC family member 4)
- FBXO17 (F-box protein 17)
- TNFAIP6 (TNF alpha induced protein 6)
- CDK18 (cyclin dependent kinase 18)
- PDGFD (platelet derived growth factor D)
- NAT8 (N-acetyltransferase 8 (putative))
- PLIN2 (perilipin 2)
- ENPP3 (ectonucleotide pyrophosphatase/phosphodiesterase 3)
- TMEM174 (transmembrane protein 174)
- DAB2 (DAB adaptor protein 2)
- SLC5A12 (solute carrier family 5 member 12)
- BNIP3 (BCL2 interacting protein 3)
- ASPA (aspartoacylase)
- EGLN3 (egl-9 family hypoxia inducible factor 3)
- CRYZ (crystallin zeta)
- FLT1 (fms related receptor tyrosine kinase 1)
- CLEC18B (C-type lectin domain family 18 member B)
- ALPK2 (alpha kinase 2)
- ENPEP (glutamyl aminopeptidase)
- AK4 (adenylate kinase 4)
- ANGPTL4 (angiopoietin like 4)
- GPR4 (G protein-coupled receptor 4)
- GALNT14 (polypeptide N-acetylgalactosaminyltransferase 14)
- SLC22A2 (solute carrier family 22 member 2)
- APOLD1 (apolipoprotein L domain containing 1)
- FBXO16 (F-box protein 16)
- CLEC18A (C-type lectin domain family 18 member A)
- AGBL3 (AGBL carboxypeptidase 3)
- NOTCH4 (notch receptor 4)
- UBA5 (ubiquitin like modifier activating enzyme 5)
- CNDP2 (carnosine dipeptidase 2)
- TLL1 (tolloid like 1)
- LRP2 (LDL receptor related protein 2)
- PDK4 (pyruvate dehydrogenase kinase 4)
- TMEM37 (transmembrane protein 37)
- GAS2L3 (growth arrest specific 2 like 3)
- ADGRL4 (adhesion G protein-coupled receptor L4)
- PRKAA2 (protein kinase AMP-activated catalytic subunit alpha 2)
- ESM1 (endothelial cell specific molecule 1)
- PDZK1 (PDZ domain containing 1)
- SLC15A4 (solute carrier family 15 member 4)
- EMCN (endomucin)
- MGAM (maltase-glucoamylase)
- STK32B (serine/threonine kinase 32B)
- ACAD11 (acyl-CoA dehydrogenase family member 11)
- CLEC18C (C-type lectin domain family 18 member C)
- POFUT4 (protein O-fucosyltransferase 4)
- GRB10 (growth factor receptor bound protein 10)
- ZNF189 (zinc finger protein 189)
- COL23A1 (collagen type XXIII alpha 1 chain)
- GIPC2 (GIPC PDZ domain containing family member 2)
- TAL2 (TAL bHLH transcription factor 2)
- AVPR1B (arginine vasopressin receptor 1B)
- CLTRN (collectrin, amino acid transport regulator)
- TM4SF18 (transmembrane 4 L six family member 18)
- SLC16A4 (solute carrier family 16 member 4)
- CYP2J2 (cytochrome P450 family 2 subfamily J member 2)
- SLC47A1 (solute carrier family 47 member 1)
- CMBL (carboxymethylenebutenolidase homolog)
- ZNF395 (zinc finger protein 395)
- SLC22A11 (solute carrier family 22 member 11)
- NRP1 (neuropilin 1)
- QRFPR (pyroglutamylated RFamide peptide receptor)
- SLC3A1 (solute carrier family 3 member 1)
